Organism: Mus musculus
Source: MSigDB 2026.2.Mm, Mammalian Phenotype Ontology

Members (353):
Aars1, Abca2, Abca5, Abcb1a, Abcd2, Ache, Ackr3, Acp2, Adam23, Adamts16, Afg3l2, Agl, Agrn, Agtpbp1, Aifm1, Alg12, Ank1, Ank3, Ankfn1, Ankfy1, Ap3d1, Araf, Arhgef33, Arsa, Arvcf,
Asah1, Aspa, Ass1, Atf2, Atp1a3, Atp1b2, Atp2b1, Atp2b2, Atp7a, Atp7b, Atp8a2, Atrn, Atxn7, Atxn7l1, Bbs5, Bmi1, Bmp7, Borcs7, Brd7, Btd, Cacna1a, Cacna1g, Cacna2d2, Camk1, Camk4,
Canx, Car8, Cars2, Ccnb1, Ccr10, Cdh23, Cers1, Chp1, Chrna7, Cib2, Cisd2, Cit, Clcn1, Clcn3, Clcn7, Cldn11, Cldn12, Clk1, Cln3, Clp1, Clpp, Clstn3, Cnot6l, Cntnap1, Col13a1,
Col9a2, Colq, Cpe, Ctnnb1, Cts6, Ctsa, Ctsf, Cttn, Cyb561, Cyp19a1, Cys1, Dab1, Dbnl, Ddc, Decr1, Degs1, Dhdds, Dhrs1, Dlg4, Dmd, Dnajc11, Dnal4, Dnm1, Dpp9, Dst,
Dtx3, Dync1h1, Eaf1, Ect2, Eef1a2, Egr2, Egr3, Elmod1, Elp2, Elp6, Entpd1, Epg5, Ercc2, Espn, F2, Faf1, Fbxo41, Fcgr3, Fig4, Fuca1, Gabra1, Gabrb3, Gabrg2, Gabrp, Gal3st1,
Galc, Gigyf2, Glb1, Glra1, Glrb, Gnao1, Gnas, Golga1, Gpr146, Grid2, Grk5, Grm1, Gt(ROSA)26Sor, Hcn1, Hcn2, Hecw1, Herc2, Herc3, Hexb, Hip1, Hmbox1, Hmbs, Hoxc12, Hprt1, Hsd17b4,
Htra2, Htt, Idua, Ikbkg, Iqce, Ireb2, Itch, Itga11, Itga2, Jam3, Kantr, Kcna1, Kcna2, Kcnab2, Kcne1, Kcnj10, Kcnj6, Kcnma1, Kcnn2, Kcnq1, Kcnv1, Kctd1, Kif14, Klhdc2, Knop1,
Knstrn, Ky, Lama4, Lcn12, Lepr, Lif, Lipi, Lpin1, Lpin2, Lrr1, Lyst, Maf, Mag, Map1b, Mapt, Mbp, Mdga2, Mecp2, Mgat2, Mier1, Mir199a-2, Mir34a, Mpz, Mtmr2, Mtmr9,
Mybpc1, Mysm1, Nalf2, Nat8f5, Ndrg1, Ndufs4, Nedd4, Nefl, Neto2, Neu1, Nfia, Ngf, Ngfr, Nos1ap, Nova1, Npc1, Npc2, Nphp3, Npr2, Nptn, Nr1d1, Nrxn1, Nrxn2, Nsd3, Ntf5,
Oca2, Opa1, Opa3, Otc, Pax4, Pdgfra, Pi4k2a, Pitpna, Pla2g6, Plaa, Plp1, Pmp22, Pomk, Pou3f1, Primpol, Prkab1, Prnp, Psap, Psd3, Ptpn9, Pts, Pura, Pyroxd1, Qki, Rab39b,
Raf1, Rel, Reln, Rhbdl3, Rora, Rreb1, Rtraf, Sacs, Scarb2, Scn1a, Scn1b, Scn4b, Scn8a, Scyl1, Sele, Selenop, Selp, Sema3f, Setmar, Sgf29, Sgms1, Sh3tc2, Shank1, Shisa7, Slc17a5,
Slc25a12, Slc30a4, Slc5a5, Slc6a1, Slc6a5, Slc7a10, Slc7a7, Smc5, Smdt1, Smpd1, Snap25, Sod1, Sod2, Sox10, Spmap2l, Spr, Spred1, Sptbn2, Sptbn4, Srrm3, Srrm4, Stard9, Stim1, Stk3, Strada,
Sult4a1, Sumf1, Syngap1, Synj1, Syt14, Syt2, Tafa2, Tardbp, Ten1, Tenm4, Tfap2b, Thrb, Timm8a2, Tk2, Tmem127, Tmem240, Tmem255b, Tor1a, Tpp1, Trak1, Trib2, Trim2, Trim44, Trpm7, Ttbk1,
Ttpa, Tubb4a, Twsg1, Ublcp1, Uchl1, Ugt8a, Unc5c, Usp14, Usp18, Usp31, Vac14, Vapb, Vax2, Vdr, Vgf, Vps54, Wasf1, Wdr38, Wdr45, Wdr81, Zfp106, Zfp24, Zfp39, Zfp423, Zfp60,
Zfpl1, Zfyve26, Zmpste24

Gene list: MP_TREMORS
repetitive, cyclical movements of the body or a body part; usually involuntary, but can also manifest in response to an attempt at movement
Exact source: MP:0000745
